Organism: Homo sapiens
Source: Human Phenotype Ontology gene annotations

Genes with this phenotype in their diseases (16):
- MTRR (5-methyltetrahydrofolate-homocysteine methyltransferase reductase): methylcobalamin deficiency type cblE (OMIM:236270, 2/2); Methylcobalamin deficiency type cblE (ORPHA:2169, very frequent)
- MTHFD1 (methylenetetrahydrofolate dehydrogenase, cyclohydrolase and formyltetrahydrofolate synthetase 1): combined immunodeficiency and megaloblastic anemia with or without hyperhomocysteinemia (OMIM:617780, 1/1)
- ABCD4 (ATP binding cassette subfamily D member 4): methylmalonic acidemia with homocystinuria, type cblJ (OMIM:614857, 2/2)
- LMBRD1 (LMBR1 domain containing 1): Methylmalonic acidemia with homocystinuria type cblF (ORPHA:79284, very frequent); methylmalonic aciduria and homocystinuria type cblF (OMIM:277380, 12/12)
- MTR (5-methyltetrahydrofolate-homocysteine methyltransferase): methylcobalamin deficiency type cblG (OMIM:250940, 3/3)
- CBLIF (cobalamin binding intrinsic factor): Congenital intrinsic factor deficiency (ORPHA:332, frequent)
- HCFC1 (host cell factor C1): methylmalonic acidemia with homocystinuria, type cblX (OMIM:309541, 5/10)
- MMADHC (metabolism of cobalamin associated D): methylmalonic aciduria and homocystinuria type cblD (OMIM:277410, 1/1); Homocystinuria-megaloblastic anemia cblD type (OMIM:620952, 2/2)
- CBS (cystathionine beta-synthase): Homocystinuria due to cystathionine beta-synthase deficiency (ORPHA:394, very frequent); classic homocystinuria (OMIM:236200, 14/14)
- AHCY (adenosylhomocysteinase): S-adenosylhomocysteine hydrolase deficiency (ORPHA:88618, very frequent)
- MMACHC (metabolism of cobalamin associated C): Methylmalonic acidemia with homocystinuria, type cblC (ORPHA:79282, very frequent); methylmalonic aciduria and homocystinuria type cblC (OMIM:277400, 2/3)
- CD320 (CD320 molecule): methylmalonic acidemia due to transcobalamin receptor defect (OMIM:613646, 1/2)
- MTHFR (methylenetetrahydrofolate reductase): Homocystinuria due to methylene tetrahydrofolate reductase deficiency (ORPHA:395, very frequent); homocystinuria due to methylene tetrahydrofolate reductase deficiency (OMIM:236250)
- PRDX1 (peroxiredoxin 1): methylmalonic aciduria and homocystinuria type cblC (OMIM:277400, 2/3)
- TCN2 (transcobalamin 2): transcobalamin II deficiency (OMIM:275350, 1/3)
- SLC19A1 (solute carrier family 19 member 1): megaloblastic anemia, folate-responsive (OMIM:601775, 1/1)

Genes in whose patients this phenotype was looked for and not seen (2):
- MMADHC : methylmalonic acidemia cblD type (OMIM:620953, 0/2)
- MCEE (methylmalonyl-CoA epimerase): methylmalonic acidemia due to methylmalonyl-CoA epimerase deficiency (OMIM:251120, 0/1)

Phenotype: Hyperhomocystinemia
The concentration of homocystine in the blood circulation is above the upper limit of normal.
Identifier: HP:0002160
Synonyms: Elevated blood homocystine; Elevated homocystine concentration; Elevated homocystine level; Elevated homocystine level in blood; Homocystinemia; Increased homocystine concentration
Parent terms: is a Abnormal circulating homocysteine concentration
